Anoxybacillus flavithermus WK1: curated Gene Ontology annotations
Source: UniProt-GOA
Evidence codes: ISS sequence or structural similarity

cytoplasm (cellular component, GO:0005737)
- rbgA (Ribosome biogenesis GTPase A): located in, ISS
